# DNA-dependent DNA replication (GO:0006261)

Organism: Saccharomyces cerevisiae
Source: YeastEnrichr library GO Biological Process 2018
Set type: genes annotated to a Gene Ontology biological process

Genes (66):
ABF1 ADK1 BMH2 CDC7 CTF18 CTF3 CTF4 DBF4 DNA2 DPB11 HFM1 MCM1 MCM10 MCM2 MCM3 MCM4 MCM5 MCM6 MCM7 MET30 MGS1 MIP1 NOC3 ORC1 ORC2
ORC3 ORC4 ORC5 ORC6 POB3 POL1 POL12 POL2 POL3 POL31 PRI1 PRI2 PSF1 PSF2 PSF3 RAD53 RFA1 RFA2 RFA3 RFC2 RFC3 RFC4 RFC5 RIF1 RIM1
RPO41 SAK1 SEN1 SGS1 SIR3 SLD2 SLD3 SLD5 SLX1 SLX4 SNF2 SPT16 SUV3 SWI1 TOP1 TOP2
